Organism: Mus musculus
Source: miEAA, miRWalk GO mature

microRNAs (9):
- mmu-mir-132
- mmu-miR-132-3p
- mmu-miR-204-5p
- mmu-miR-212-3p
- mmu-miR-26a-5p
- mmu-miR-320-3p
- mmu-miR-340-5p
- mmu-miR-425-5p
- mmu-miR-9-5p

microRNA set: GO0030574 collagen catabolic process
